Organism: Homo sapiens
Source: miEAA, miRTarBase mature

microRNAs (18):
hsa-let-7a-5p, hsa-let-7b-5p, hsa-let-7c-5p, hsa-let-7d-5p, hsa-let-7e-5p, hsa-let-7f-5p, hsa-let-7g-5p, hsa-let-7i-5p, hsa-miR-196a-5p, hsa-miR-196b-5p, hsa-miR-27b-5p, hsa-miR-335-5p, hsa-miR-3606-5p, hsa-miR-4458, hsa-miR-4500, hsa-miR-583, hsa-miR-6073, hsa-miR-98-5p

microRNA set: KIF27
